Organism: Homo sapiens
Source: Enrichr library DisGeNET
Set type: genes associated with a disease
Resource: https://www.disgenet.org

Genes (20):
- L1CAM (L1 cell adhesion molecule)
- AASS (aminoadipate-semialdehyde synthase)
- GAD1 (glutamate decarboxylase 1)
- BCOR (BCL6 corepressor)
- CXCL8 (C-X-C motif chemokine ligand 8)
- PNP (purine nucleoside phosphorylase)
- SIX6 (SIX homeobox 6)
- RAB3GAP1 (RAB3 GTPase activating protein catalytic subunit 1)
- ALDH3A2 (aldehyde dehydrogenase 3 family member A2)
- PQBP1 (polyglutamine binding protein 1)
- GLRX5 (glutaredoxin 5)
- NAA10 (N-alpha-acetyltransferase 10, NatA catalytic subunit)
- GCDH (glutaryl-CoA dehydrogenase)
- POMC (proopiomelanocortin)
- FTL (ferritin light chain)
- AP1S2 (adaptor related protein complex 1 subunit sigma 2)
- ADD3 (adducin 3)
- ACP5 (acid phosphatase 5, tartrate resistant)
- SOX2 (SRY-box transcription factor 2)
- CTNNB1 (catenin beta 1)

Gene set: Little's Disease
